# ZNF668 (zinc finger protein 668)

Organism: Homo sapiens
Source: ChEA3 tissue library, hematopoietic
Content: genes co-expressed with the factor in samples of this tissue

Co-expressed genes (300):
TSSC4, EIF4H, ANAPC2, DCAF15, SDF4, FBXW5, ARHGDIA, TRAF7, TELO2, RALY, APH1A, RAB5C, SCYL1, CFL1, UBALD1, AKT1, ZNF598, SCAF1, TRMT2A, RBM42, KLF16, MAZ, CLPTM1, AMDHD2, SEC61A1,
DPP7, RAB35, NELFB, PPP6R1, LMF2, NDOR1, USP5, ZNF768, CHPF2, FURIN, PLEKHM2, ABHD17A, MAF1, PCNX3, ESRRA, NEURL4, NUCB1, SURF4, SART1, TSC22D4, IMPDH1, INPPL1, SF3A2, ERF, YKT6,
FBXL19, HNRNPL, HSF1, SBNO2, PGAP6, U2AF2, SNAPC2, SRRT, CAPN1, PFKL, PFN1, CEP131, CORO1B, FBRS, TMEM259, REXO1, COPE, TMEM102, RP11-343C2.11, INO80E, USP20, SCRIB, EIF5A, PKN1, CSNK1G2,
GNB2, ATXN2L, FZR1, CLCN7, EIF4A1, SH3BP5L, GNAI2, DGCR2, SENP3, CENPB, PPP1R9B, CIC, ATXN7L3, RNF166, RHOT2, ABHD16B, PRRC2A, MED16, PPAN-P2RY11, KHSRP, PTBP1, PNPLA6, ATP6AP1, CALM3, GRK2,
EEF2, ZNF646, GPS1, MGAT4B, ACTN4, CCDC106, MRM1, ACADVL, ARHGEF2, EGLN2, SLC75A1, ISOC2, ARF5, WDR1, DDX54, RPL28, NACC1, CCAR2, GRK6, PNPLA2, SLC52A2, RP11-958N24.1, PHRF1, RPS2, MYH9,
FERMT3, GANAB, PRR12, FLNA, P4HB, TRIM28, KCNAB2, TLN1, ZNF777, TWF2, MAP7D1, DGKZ, HNRNPK, DNAJC5, EFHD2, USP19, CDC37, CHTF8, MTA1, UBE2M, SUN2, KDM5C, ZNF865, HNRNPUL1, SIRT6,
ARFGAP1, BAG6, ELK1, OS9, ZNF787, CAPN15, SBF1, BAK1, ARPC1B, CYBA, CLASRP, PCYT2, LAMP1, INTS1, GRINA, PSMD3, LIMD2, RAB40C, UNC13D, LRFN4, HSPBP1, LRRC59, CSK, PCBP1, UBTF,
EIF4G1, TBC1D9B, ACADS, MARK2, OSBPL5, ZNF316, NOP9, NFKBIL1, ARHGAP45, TMED9, PGAM1, DNM2, ZYX, TMEM129, CORO1A, EHD1, RNH1, MGAT1, PDIA3, PES1, MLF2, LASP1, HDAC10, FES, EDC4,
SLC3A2, SND1, SKIC2, ATAD3A, GPX1, UPF1, PBX2, AP1B1, MAN2B1, PARP10, SPATA2L, PPP1R12C, GJD3, SLC38A10, SPI1, GPAA1, PKD1P1, HDGF, CTSD, TSPO, PRR7, CHMP4B, SUPT5H, OAZ1, OGFR,
TBL3, HLA-C, AP1S1, CLUH, SLC25A3, DVL1, ZDHHC8, TTYH3, MTA2, ATP13A1, RPL13, TMEM250, SREBF1, TNIP1, DAZAP1, HNRNPUL2-BSCL2, KIFC2, ZBTB12, STARD3, ARHGAP4, HLA-A, G6PD, SNRNP70, BTBD2, RP11-1212A22.1,
RAB11B, ELF4, ACTR1B, ISY1-RAB43, LMNA, TLE5, BRD2, PREX1, WDR18, HIRA, SLC4A2, SZRD1, PIEZO1, MYO1G, VCP, TGFB1, NSMF, SMG5, WDR81, ZBTB7B, IKBKG, CHERP, AP5Z1, AP3D1, ZC3H3,
RPS9, RAVER1, STK40, TAGLN2, CHMP1A, LMAN2, IRAK1, PPDPF, RP11-390G14.1, DBNL, RASA3, MIDN, PRPF19, VARS1, NR1H2, VAC14, AJM1, KLHDC3, CICP14, STAC3, DDX39B, SH3BP1, GMIP, PKM, JUNB
